Organism: Homo sapiens
Source: Harmonizome dataset PFOCR Pathway Figure Associations 2023
Set type: pathway

Genes (8):
- AHR (aryl hydrocarbon receptor)
- ARNT (aryl hydrocarbon receptor nuclear translocator)
- FOS (Fos proto-oncogene, AP-1 transcription factor subunit)
- JUN (Jun proto-oncogene, AP-1 transcription factor subunit)
- LTBP1 (latent transforming growth factor beta binding protein 1)
- MMP1 (matrix metallopeptidase 1)
- PLG (plasminogen)
- SP1 (Sp1 transcription factor)

Set: PMC2699768__F3
Aryl hydrocarbon receptor (AhR) pathway as a regulatory pathway for cell adhesion and matrix metabolism (Pathway Figure Optical Character Recognition, )
Study: PMC2699768
Link: https://pfocr.wikipathways.org/figures/PMC2699768__F3.html
